Organism: Drosophila melanogaster
Source: Alliance of Genome Resources disease annotations
Evidence codes: IEA electronic annotation

Associated genes (1):
- SLO2 (slowpoke 2): implicated via orthology, IEA based on KCNT1 (Hsa)

Disease: autosomal dominant nocturnal frontal lobe epilepsy 5
An autosomal dominant nocturnal frontal lobe epilepsy that has material basis in heterozygous mutation in the KCNT1 gene on chromosome 9q34.
Identifier: DOID:0060686
Synonyms: ENFL5; Epilepsy, Nocturnal Frontal Lobe, 5; Epilepsy, Nocturnal Frontal Lobe, Type 5
Parent terms: is a autosomal dominant nocturnal frontal lobe epilepsy
